# lysosomal matrix

Organism: Mus musculus
Source: Gene Ontology annotations
Aspect: cellular component
Evidence codes: IEA electronic annotation; ISO sequence orthology

A matrix composed of supramolecular assemblies of lysosomal enzymes and lipids which forms at a pH of 5.0 within the lysosome.

Genes annotated directly (2):
- Hspa8 (heat shock protein family A (Hsp70) member 8): located in, ISO; IEA
- Lamp2 (lysosomal-associated membrane protein 2): located in, ISO

Identifier: GO:1990836
Parent terms: is a cellular anatomical structure; part of lysosomal lumen
